Organism: Saccharomyces cerevisiae
Source: YeastEnrichr library GO Biological Process 2018
Set type: genes annotated to a Gene Ontology biological process

Genes (30):
HRR25, OSH6, DNF1, YCK1, BRE4, NEO1, YCK3, CDC50, MON2, FEN2, LDB19, ENT2, YPT7, SCD5, ECM21, ENT1, OSH2, DNF2, OSH3, ROG3, VPS33, END3, LSP1, LDB17, DOA4,
OSH7, YCK2, ENT4, VPS34, CDC42

Set: VPS1
